# NONMMUG011061

Organism: Mus musculus
Source: miEAA, NPInter mature

microRNAs (6):
mmu-miR-182-5p, mmu-miR-491-5p, mmu-miR-493-3p, mmu-miR-7003-5p, mmu-miR-7a-5p, mmu-miR-7b-5p
